# positive regulation of protein processing (GO:0010954)

Organism: Homo sapiens
Source: miEAA, GO Annotations indirect mature

microRNAs (142):
hsa-miR-1197 hsa-miR-1207-3p hsa-miR-1208 hsa-miR-122-3p hsa-miR-1226-3p hsa-miR-1247-3p hsa-miR-127-5p hsa-miR-128-3p hsa-miR-130b-3p hsa-miR-130b-5p hsa-miR-1324 hsa-miR-1343-5p hsa-miR-142-5p hsa-miR-181a-5p hsa-miR-1915-3p hsa-miR-197-3p hsa-miR-1976 hsa-miR-2110 hsa-miR-214-5p hsa-miR-216a-3p hsa-miR-218-5p hsa-miR-223-3p hsa-miR-2355-3p hsa-miR-26b-5p hsa-miR-27a-3p
hsa-miR-27b-3p hsa-miR-29a-3p hsa-miR-29b-3p hsa-miR-29c-3p hsa-miR-302a-5p hsa-miR-3121-3p hsa-miR-3150a-3p hsa-miR-3160-3p hsa-miR-3175 hsa-miR-3183 hsa-miR-3195 hsa-miR-3197 hsa-miR-330-3p hsa-miR-335-5p hsa-miR-339-5p hsa-miR-33a-5p hsa-miR-3612 hsa-miR-3613-3p hsa-miR-3681-3p hsa-miR-3909 hsa-miR-3928-3p hsa-miR-3940-3p hsa-miR-4277 hsa-miR-4279 hsa-miR-4286
hsa-miR-4326 hsa-miR-4328 hsa-miR-4443 hsa-miR-4445-3p hsa-miR-4446-5p hsa-miR-450a-2-3p hsa-miR-4524a-3p hsa-miR-4635 hsa-miR-4646-3p hsa-miR-4649-3p hsa-miR-4665-3p hsa-miR-4722-3p hsa-miR-4723-3p hsa-miR-4726-3p hsa-miR-4733-3p hsa-miR-4740-3p hsa-miR-4755-5p hsa-miR-4778-3p hsa-miR-4780 hsa-miR-4786-3p hsa-miR-486-5p hsa-miR-5002-5p hsa-miR-5004-3p hsa-miR-5006-3p hsa-miR-5009-3p
hsa-miR-5093 hsa-miR-513a-5p hsa-miR-5192 hsa-miR-532-5p hsa-miR-543 hsa-miR-548ac hsa-miR-548ae-3p hsa-miR-548ah-3p hsa-miR-548aj-3p hsa-miR-548al hsa-miR-548am-3p hsa-miR-548aq-3p hsa-miR-548bb-3p hsa-miR-548d-3p hsa-miR-548h-3p hsa-miR-548j-3p hsa-miR-548x-3p hsa-miR-548z hsa-miR-552-5p hsa-miR-5587-3p hsa-miR-5590-3p hsa-miR-584-3p hsa-miR-627-3p hsa-miR-646 hsa-miR-650
hsa-miR-6507-3p hsa-miR-6514-3p hsa-miR-6727-3p hsa-miR-6731-5p hsa-miR-6747-3p hsa-miR-6749-3p hsa-miR-6750-3p hsa-miR-676-3p hsa-miR-6760-3p hsa-miR-6763-5p hsa-miR-6764-5p hsa-miR-6765-5p hsa-miR-6769b-3p hsa-miR-6778-3p hsa-miR-6780a-3p hsa-miR-6807-5p hsa-miR-6809-5p hsa-miR-6810-5p hsa-miR-6811-3p hsa-miR-6817-3p hsa-miR-6825-5p hsa-miR-6840-3p hsa-miR-6847-3p hsa-miR-6852-3p hsa-miR-6857-5p
hsa-miR-6873-3p hsa-miR-6875-3p hsa-miR-6880-5p hsa-miR-6881-3p hsa-miR-6883-3p hsa-miR-7-5p hsa-miR-7106-5p hsa-miR-7110-3p hsa-miR-7111-3p hsa-miR-7160-5p hsa-miR-766-5p hsa-miR-7843-3p hsa-miR-7847-3p hsa-miR-8085 hsa-miR-92a-1-5p hsa-miR-93-5p hsa-miR-939-5p
